Organism: Caenorhabditis elegans
Source: Alliance of Genome Resources disease annotations
Evidence codes: IEA electronic annotation

Associated genes (1):
- npp-12 (BIG2 domain-containing protein): implicated via orthology, IEA based on NUP210L (Hsa)

Disease: spermatogenic failure 97
A spermatogenic failure characterized by male infertility due to oligoasthenoteratozoospermia with sperm that are immotile due to multiple morphologic abnormalities of the flagella, including absent, short, coiled, and irregular-caliber flagella, and a reduced concentration of sperm that has material basis in homozygous mutation in the NUP210L gene on chromosome 1p21.
Identifier: DOID:0070726
Synonyms: SPGF97
Parent terms: is a autosomal recessive disease; is a spermatogenic failure
